PRAMEF2 (Homo sapiens): relations recorded in curated interaction databases

PRAMEF2 interacts with ANXA1 (BioGRID) [PMID 34593639]; API5 (BioGRID) [PMID 34593639]; CUL2 (BioGRID) [PMID 34593639]; DEK (BioGRID) [PMID 34593639]; DNAJB1 (BioGRID) [PMID 34593639]; ELOB (BioGRID) [PMID 34593639]; ELOC (BioGRID) [PMID 34593639]; FBXO2 (BioGRID) [PMID 34593639]; KHSRP (BioGRID) [PMID 34593639]; LATS1 (BioGRID) [PMID 34593639]; RBX1 (BioGRID) [PMID 34593639]; SMARCB1 (BioGRID) [PMID 34593639]; WDR5 (BioGRID) [PMID 34593639]; YBX1 (BioGRID) [PMID 34593639].